enoyl-[acyl-carrier-protein] reductase (NADPH) activity
Schizosaccharomyces pombe, Gene Ontology annotations

Catalysis of the reaction: a 2,3-saturated acyl-[ACP] + NADP+ = a (2E)-enoyl-[ACP] + H+ + NADPH.

Identifier: GO:0141148
Parent terms: is a enoyl-[acyl-carrier-protein] reductase [NAD(P)H] activity
Aspect: molecular function
Evidence codes: IEA electronic annotation; ISO sequence orthology; ISS sequence or structural similarity

Genes annotated directly (1):
- etr1 (enoyl-acyl-carrier-protein reductase etr1): enables, IEA; ISO; ISS
